Organism: Homo sapiens
Source: Harmonizome dataset GDSC Cell Line Gene Expression Profiles
Set type: cell line
Association: gene-cell line associations by differential expression of gene across cell lines
Measurement: gene expression by microarray

High expression (327):
DHRS7, SLC22A1, SSX3, UPB1, SSX2, GRK4, YJU2, CYB5R2, MAGEB1, CSTF3, DNAJB6, INSL6, KCNQ1DN, POU3F4, NUTF2, BCCIP, ABCF2, MMP12, AARS1, POLA1, ACKR5, FABP6, CXCL10, SNRPE, RANBP17,
CD83, MAGEB2, PPA1, CR2, NIP7, DNAJA1, GKN1, LGTN, EXOG, NECAP2, SSX1, PSMD7, AGBL2, CUL1, PRPS2, WDR48, MAGEA4, CXCL11, RPS27A, ERH, PASK, ADAMDEC1, UBE2D3, WRAP73, RPS7,
ERC2, TNFRSF9, SSX5, FARS2, PIK3R5, JADE3, DPYS, FEN1, RPLP2, SLC25A12, RACK1, UBA52, BTF3, BUB3, SRSF9, KCNE2, THAP11, EIF3H, GRIN2C, IK, NFKB1, CCT7, CCDC28B, NFKB2, INTS12,
UQCRH, RPL6, TFEC, AHSA1, MSRA, PLA2G2D, MED13L, EXO1, SCN11A, CIAO2B, NRXN1, CCT4, DHX38, DENND4A, EBI3, CCL5, RCC1, DHRS2, FCGR2C, LY75, RAB9A, NACA, MLH1, LRRTM4, GTF2A2,
KLHL12, BCL2A1, MRPS33, PAXIP1, NCAPG2, PARK7, MTHFD2, FCGR2B, SOHLH2, HBE1, PSMA4, TRAPPC12, MTHFS, RPL11, FBLN5, RPS13, ADORA2A, FAS, SLC25A3, BMAL1, RPL35, IL18R1, DRC9, CLIC2, AGER,
PTPRN2, CACNB2, EIF2S3, SERPINA6, NEK11, PRG4, RPS5, TIMM17A, MSR1, FTH1, TRA2B, CUZD1, NOL7, UBASH3A, ACHE, USP39, ABRAXAS2, HARS1, TBC1D2B, DMRT1, GCN1, SNCAIP, STAMBP, H2AZ1, MDH1,
MSH6, CX3CL1, TANK, SSBP1, BPESC1, RBBP7, HLA-DRB1, CLEC16A, UTP6, EEF1B2, BAGE, HLA-DRA, CHMP5, ELK4, MAPK1, NDUFB6, ACVRL1, DDX19A, RPS17, UST, CRADD, RNASEH1, GHITM, ATP2A1, MAGEA1,
RASSF4, PTGER4, TRAF3, TPMT, SLC8A1, CHRNA6, IL12B, HLA-DRB6, FOXN3, RPL4, CLTA, UBC, SEL1L, COX4I1, SART3, TIAM2, CSF2RB, TNFRSF4, TUBAL3, CACYBP, IL1R2, LGALS2, ITGAM, HLA-DPB1, IL10RA,
PPID, RPL31, WNT5A, TAF1, NIF3L1, DDX50, JAK3, PSMD13, LDHA, FCGBP, IL18RAP, GSDMB, LTA, DRG2, STOML2, KCND1, NUDT2, HERC1, SCYL3, FDXR, EIF2B2, EDN2, CYP1A2, MRPL23, GAR1,
SRSF7, RNASEH2A, RPL35A, MAGEA10, HLA-DQA1, TYMS, PLXNC1, MARS1, DCTN3, RFC5, COX6A1, SLC39A9, ADIPOR1, UBE2L3, PTPN3, KCNA1, RPL36, RSL1D1, CA9, STAB2, RPLP0, SF3B3, STK17B, CHMP2A, DNAJB5,
RPS3A, FAM32A, GJB4, DHODH, PIWIL1, INSIG1, DYNC1LI1, LTB4R2, TLR7, ENTPD1, GPR50, RAB29, MMP9, IMP3, NCF2, HINT1, HAT1, ECM2, DDX39A, SELL, RPS18, PARM1, ZC3H11A, NCK2, ANO3,
HTR5A, IFNGR2, EXOC2, SEPTIN8, EIF3F, HLA-DRB4, AATF, UBE2N, VRK1, PTGIR, LDHB, IL12A, POLR2G, EIF3I, RBMX, LRRC47, F8A1, SLC25A5, MYBPC1, BATF3, SNRPD3, PRG1, SLBP, CAMK4, DOCK2,
NUBP1, DOCK10, CCL17, MRPL34, SCN2A, AFG2B, EIF1, RPS21, HNRNPH3, CD40, ADAM22, SLIT1, RHEB, ABTB2, IL21R, P2RX4, PDE4B, BMP15, STK4, IL17B, CD4, HPRT1, MDFIC, ARHGAP15, ZCCHC4,
IL15, ARPC3

Low expression (331):
ALG9, MKKS, BID, GSK3B, QTRT2, ITM2B, ATP6V1F, USP11, CLN8, TBC1D17, VPS35, ARL4A, ADCY9, GOLGB1, SOX4, VAPA, CALCOCO1, MFAP3L, N4BP1, ABHD5, GTPBP6, BCL7A, MNT, INTS8, PEX11A,
MYLK, ASB13, BAG4, HUS1, DKFZP564C152, CORO1B, MTCH1, ZNF148, KLF4, TAX1BP3, ZNF253, SIAH1, MMUT, TOP1, YWHAZ, TMEM94, SLC6A20, ZNF266, DOCK1, ABCB6, ABL1, ZNF532, HSD17B12, GSTT1, THBD,
SEC22A, NAB2, CTSO, PDGFC, KPNA1, ZNF665, PSMD8, DLGAP4, CHAC1, EPN2, RAB2A, TEAD3, PLSCR3, EP300, KDM5B, EDEM2, MAGEC3, SND1, ZNF444, MARCHF1, DRC8, LOC202181, HBP1, SLC27A3, TBC1D13,
ZNF500, BMP8B, NUMA1, GIT1, NECAB3, SNTA1, UMPS, ADM, TRAPPC9, LRP5, PPP6R3, PHGDH, SH3GLB2, MID1IP1, CENPB, ATP6V0C, TPM1, CD300A, CHMP6, MST1, SZT2, UPF3A, TRIOBP, RFNG, KPTN,
MLYCD, DMTN, CLPB, LAMP1, CDKN1C, SLC5A1, RUSC1, ARF5, MAL, MACROD1, NDUFA9, SCML1, TRPM4, TMEM63A, ZNF280D, ASB7, SOCS6, FAM89B, OCM, AP4M1, GPHN, IFNA10, NUAK1, STAU1, RBPMS,
GRHL2, LRP6, ZNF551, CSTF1, MFSD1, ITGAE, ENTPD6, CDC42EP4, MAN1C1, RRP15, CCL22, RCBTB2, CPNE1, RAB6A, GCC1, DRC4, ABHD10, PCYT2, NDUFA3, RBCK1, ADA, NCDN, NR2F6, ZNF76, SCHIP1,
ZMYM2, PSMB2, UAP1L1, SLC35D2, VANGL1, PICALM, P4HA2, TUBG2, COPS5, ARPC4, ZFAND3, F2R, PIGT, MAFF, ZNF264, DIAPH2, NLK, FNDC4, ZNF419, DECR2, CHFR, DZIP1, SCGB1D1, CHD9, PLEKHB2,
PCDH12, CTDNEP1, SPRY2, RPRD1A, CNNM4, GMPR, CDK16, CCND1, CDC25B, AP4S1, HPS4, PACS2, PRSS22, RFPL1, CCKBR, MRPL22, EDF1, ZNF335, FOXE1, ZNF224, MRPL57, CRY1, HIPK1, MTNR1A, EPB41L1,
GPRASP1, GRWD1, MPP3, KATNB1, GTF2IRD1, ZBTB20, SCNN1B, POLM, TRIM48, CELSR1, CCDC57, SLC35G2, VAV3, TRAF5, TPST2, PILRB, LMO7, CDK12, INPP5J, TOB2, CRELD1, SOD3, TXNRD3, PPARD, PRSS23,
LAPTM4B, PLEKHA1, FOXK2, RAB1B, GFOD3P, LHFPL2, ADGRA3, HSPBAP1, CDK20, NFRKB, HACD2, PPFIA1, ICE1, TTLL1, RAB40B, S100A6, TMUB2, WDR19, RARB, APOE, PRDX2, RAB32, ZMIZ1, MXRA8, ARFRP1,
TSC22D1, MCOLN3, IGFBP6, ROGDI, OGDH, CNN3, KLHDC4, RPS6KB2, LHPP, GRB10, SCARF1, INTS3, FBXO7, CTDSPL, ASAP2, TCF25, NAA30, SCN9A, PDK2, TRIM58, CLDN1, RBM28, OR10J1, SLC25A24, CAV3,
SMURF2, GRM5, ACTR1A, RPN2, FNDC3A, CDR2L, TM9SF1, ADAM2, SH3YL1, BDH1, ZFP69B, RALA, SMPD2, GJA1, NPY, SUN2, SPRR1B, HEBP2, PDSS2, SEPTIN9, HSD3B2, AK1, TIMM22, HTR1E, EFNA1,
WNT1, KMT5B, SPICE1, MBD1, SCUBE2, DYNLT3, TELO2, DNAJB9, GPR137B, EFNA4, SYNJ2, SMG6, CPT1A, LZTFL1, LRP12, WDR55, TMEM53, SCARB1, RIT1, NPTXR, MTFR1, PYGB, BBS1, ALDH1A3, HIPK2,
NAA40, KCNG1, COA3, PILRA, RASA1, NPAS1

Set: KM-H2
Human Hodgkin lymphoma cell line, established from the pleural effusion of a 37-year-old man with Hodgkin lymphoma (mixed cellularity progressing to lymphocyte depletion; stage IV at relapse) in 1974. (BRENDA Tissue and Enzyme Source Ontology, BTO_0004972)
